Transcription factor: ZNF80 (zinc finger protein 80)
Species: Homo sapiens
Database: ChEA3 tissue library, urinary
Content: genes co-expressed with the factor in samples of this tissue

Co-expressed genes (300):
RP11-755J8.1, ANKRD20A17P, LRRC37A15P, AMY1A, RP11-507M3.1, NLRP11, RPL23AP18, RPL23AP32, SKINT1L, RP11-815J4.6, PA2G4P4, AC010980.2, FLACC1, AC007283.4, ALG1L2, ENPP7P10, DUSP19, CPO, RP11-353N4.5, GNRHR, RPL23AP87, RP11-553K23.2, CCDC148, ZNF860, CIMIP6,
SUGT1P2, HSD3BP5, SLC9C2, STPG2, CH17-385C13.2, TMED11P, CH17-478G19.2, RP11-550I24.3, NT5C1B, AC092798.2, KRT18P57, PRSS44P, AC093642.5, KCNJ13, RP5-875O13.7, DIRC3, XX-CR54.1, STPG4, STON1-GTF2A1L, PKD2L2, ZNF831, FBXO24, RP11-74C1.2, ENPP7P2, TLCD4-RWDD3,
PLGLB1, C3orf86P, SEPTIN14P19, RP11-495P10.10, RP1-274L7.4, EXO5, RP11-345P4.6, INSL6, AC007326.1, ACYP2, HSD3BP4, RP11-894J14.5, LINC03124, TNNI3K, RMDN2, PLGLB2, FTCDNL1, RP11-494K3.2, BP-2189O9.2, HNRNPA1P68, ZP3RP, ST13P15, FAM184B, RP11-1223D19.1, FAM91A3P,
RPL7L1P1, FAM231D, KCNN3, RP11-641C17.3, RPL23AP34, ADAMTS7P4, SEC22B, HNRNPCP2, BMS1P17, LINC01347, PHB1P12, NYAP2, RP13-512J5.1, FPGT-TNNI3K, ZC3H6, RPSAP21, SLC19A3, RP11-340E6.1, HSD17B13, ARMH1, RPL23AP17, CD101, ZC3H10, PLD5, ADRA1A,
RP5-1063M23.3, PPIEL, RP4-631H13.6, AC092835.2, RP11-429P3.2, GPR61, RP11-504P24.3, RASGEF1B, RP11-480I12.9, GXYLT1P4, ERICH2, RGPD4, DPPA2P3, WASHC2EP, ULK4, LRRC7, NDUFAF4P3, RP11-15B24.5, PDE4DIPP4, RP11-680E19.1, RP11-346M5.1, RP4-673D20.3, RPL23AP40, FCRL3, FMO2,
GABRB2, TPRG1, CYP2U1, ZNF718, RPS26P21, SMIM31, DNAJC27, AC245100.1, AC108938.5, FAM204BP, RP11-71H17.1, PRR13P1, BP-21264C1.1, RP11-496H1.1, MMAA, RPS21P4, AC005154.7, GHRL, TPTE2P2, RP11-43F13.1, NPHP3-ACAD11, GRM5, AMY1B, LILRA5, NSUN3,
POLHP1, DNM1P51, HMGN2P46, RP13-726E6.2, FREM3, ZPR1P1, AC079781.7, LINC00680, RSU1P2, RP11-6L6.2, HSD3BP3, GTF2IP12, RP11-453E17.3, HTR2A, NPM1P23, TPTE2P6, MLIP, LMLN, RP11-274B21.13, RBBP4P1, ERMAP, BRINP3, RP11-33B1.1, SHISAL2A, RP11-203I2.2,
SIGLEC14, IQCC, FAM153B, GPR37L1, RP11-397P13.6, TNFSF14, GJA9, RP5-1173I20.1, AC007875.2, SH2D1B, GAPDHP33, KIF9, LYPD8, AP000705.8, DENND6A, ANKRD20A8P, FAM86EP, TMF1, RP11-291L22.9, RP3-465N24.5, METTL15, RP11-218C23.1, MKRN3, CACNA2D3, TIRAP,
OR4F13P, DNAJC19P5, HTR5BP, ACSL6, TMPRSS12, LILRA2, XKR5, AL356289.1, DEFB122, COL6A4P2, IFT70A, BEST4, SULT1C5P, CEP164P1, CD96, RP11-849H4.2, SETMAR, SNUPN, HMGB1P3, SP140, ARHGEF38, RP11-335G20.7, TAFA1, ANKRD20A3P, RP11-478C1.8,
CH17-472G23.2, MTRNR2L7, ZNF969P, DNAAF4, PEX5L, PRORY, IL18RAP, ZNF876P, RPL23AP25, GCSHP3, CCDC180, ADIPOQ, RFX4, HNRNPA1P57, TYW3, RP11-9J18.1, GPR65, SIGLEC8, LDC1P, SRD5A2, SUGT1P3, RP11-526D8.7, FAM90A12, RP11-731J8.1, RPL23AP1,
CIAO2AP2, TSGA13, RP11-141C7.5, RP11-141C7.2, PABPC1P1, AC008565.1, USH2A, RP11-456N14.6, CLLU1, BX004987.1, LINC00674, HMGB1P35, RP4-635A23.4, IFT70B, IMPG2, RCAN3, ZG16, CHIAP2, ZC3H12B, CTD-2207L17.1, GUSBP5, ART4, LRRC77P, ZNF705A, WDR64,
SENP8, MOB1A, EPS15P1, ABCG5, INHCAP, C3orf85, DTHD1, AC241377.1, PFN1P8, RP11-646I6.3, HEATR4, CCRL2, RP11-458D21.5, SYCP1, NKAPP1, NPM1P39, LILRB5, CD38, AC129778.2, RP11-481N16.1, RP3-399J4.4, AC068279.3, CR848007.2, RP11-576N17.2, QTMAN
